# CL-48 cell

Organism: Homo sapiens
Source: TISSUES (Jensen lab), knowledge channel; confidence from 1 to 5
Aspect: BrendaTissueOBO

Normal human fetal liver cell line.

Genes annotated directly: confidence 4, UniProtKB-RC (200):
A8K9N1_HUMAN, ADH4, AGA, AGPAT3, AHCTF1, AHSG, AIMP2, AK2, ALB, ANKRD49, AP1AR, AP3D1, ARL17A, ARL17B, ARPC2, ASPG, ATAD2, ATG4D, ATG5, ATP5IF1, ATP5MJ, ATPAF1, B4GALT1, BIRC2, BIRC3,
BLOC1S2, BNIP3L, BRF2, BTG2, CALD1, CEPT1, CIAPIN1, CIB1, CLEC2D, CLEC4G, CLU, COQ6, CPD, CREB3, CSGALNACT2, CTNNB1, CUL4B, CYP3A7, CYP4F2, CYP4F3, DCAF11, DNALI1, DPYSL2, EDA, EEF1G,
EGFL6, EIF2AK1, EIF3J, EPHX1, EPOR, ERGIC3, ERMAP, ETFB, ETFDH, FAM156A, FAM156B, FGG, FNDC5, FRA10AC1, GFER, GK, GPD1, GPX3, GSDMB, GSTM1, HBG1, HBG2, HEMGN, IGFBP2, IGLL5,
ILF2, IMMT, INSR, ITGA2B, ITIH4, ITSN1, ITSN2, LAMTOR3, LEPR, LIMS1, LRRC59, LSM3, LSS, LY86, MAGED1, MAP3K4, MAP4K1, MASP1, MCM10, MED12L, MMP25, MPZL1, MS4A6A, MT-CO2, MT1F,
MT1H, MTR, MYL4, NCOR2, NDUFAF7, NFE2, NFE2L2, NIN, NPDC1, NTN4, NUP50, NUSAP1, OGFOD2, OLA1, OXA1L, PAFAH1B2, PAFAH1B3, PARL, PECR, PHACTR4, PHLDA1, PIK3AP1, PLEKHO1, PPME1, PRG4,
PRKAG1, PROM1, PRSS53, PRXL2A, PSG4, PSG9, PTAFR, PTP4A1, PTTG1, PURA, RAD23A, RBM26, RBP4, REN, RNASE3, RPS14, RPS4Y1, RUVBL2, SACS, SDR9C7, SERPINA1, SERPINA10, SERPINA11, SERPINA4, SERPINC1,
SF1, SGMS1, SLC22A4, SLC22A9, SLC23A1, SLC25A39, SLC25A47, SLC2A5, SLMAP, SMARCD2, SMC2, SPI1, SPTAN1, ST3GAL1, ST6GALNAC4, STIM1, STOML1, STRADB, SULT1C2, SYAP1, TACO1, TAF11, TAX1BP1, TBC1D4, TF,
TGOLN2, THPO, TIMM50, TLR4, TMCO6, TMEM184C, TMEM268, TMEM59, TMOD1, TMPRSS6, TMT1A, TNFSF12, TRAPPC6B, TST, TTLL3, UBE2Q1, UGGT2, USP39, USP54, VRK1, WARS1, WDR26, YOD1, ZC3HAV1, ZNF367

Identifier: BTO:0005288
